# Limbal dermoid

Organism: Homo sapiens
Source: Human Phenotype Ontology gene annotations

A benign tumor typically found at the junction of the cornea and sclera (limbal epibullar dermoid).

Genes with this phenotype in their diseases (9):
- AKT1 (AKT serine/threonine kinase 1): Proteus syndrome (OMIM:176920)
- CACHD1 (cache domain containing 1): Davis-Wells syndrome (OMIM:621566, 2/4)
- DACT1 (dishevelled binding antagonist of beta catenin 1): Townes-Brocks syndrome (ORPHA:857, occasional)
- FGFR1 (fibroblast growth factor receptor 1): encephalocraniocutaneous lipomatosis (OMIM:613001)
- KRAS (KRas proto-oncogene, GTPase): oculoectodermal syndrome (OMIM:600268, 12/12); Oculoectodermal syndrome (ORPHA:3339, very frequent)
- MED16 (mediator complex subunit 16): Guillouet-Gordon syndrome (OMIM:621220, 1/18)
- PTEN (phosphatase and tensin homolog): Proteus-like syndrome (ORPHA:2969, very frequent)
- SALL1 (spalt like transcription factor 1): Townes-Brocks syndrome (ORPHA:857, occasional)
- SF3B2 (splicing factor 3b subunit 2): craniofacial microsomia 1 (OMIM:164210, 11/18)

Genes in whose patients this phenotype was looked for and not seen (1):
- PLCB4 (phospholipase C beta 4): auriculocondylar syndrome 2B (OMIM:620458, 0/1)

Identifier: HP:0001140
Synonyms: Epibulbar dermoid; Epibulbar dermoids
Parent terms: is a Abnormal cornea morphology; is a Abnormal conjunctiva morphology; is a Abnormal sclera morphology
